Set: JHOC5
Species: Homo sapiens
Database: Harmonizome dataset CCLE Cell Line Gene CNV Profiles
Description: A immortal human ovary-derived fibroblast cell line cell that has the characteristics: Clear cell adenocarcinoma. Said CA125, CA72-4 producing. (Cell Line Ontology, CLO_0051439)
Set type: cell line
Association: gene-cell line associations by copy number variation of gene across cell lines
Measurement: copy number variation by microarray

High copy number (690):
AOC4P, BECN1, PAX8, PSAT1, APOL2, DYNLT3, APOL1, AOC3, PSME3, RUNDC1, CNTNAP1, AOC2, CNTD1, PTGES3L-AARSD1, RAMP2, IFI35, AARSD1, PTGES3L, RAMP2-AS1, LINC00671, RPL27, VAT1, G6PC1, RND2, WNK4,
COA3, VPS25, LGALS1, OPRD1, MSLN, PTPN14, SREK1IP1, SHISAL2B, RPL23AP7, LINC00339, ARSA, MAPK8IP2, EZH1, H2AP, GADD45A, GNG12, GNG12-AS1, CDC42, PLA2R1, ASIP, RBMS1, MROH7, MROH7-TTC4, MIR3928, SMTN,
SELENOM, INPP5J, RNF185, PLA2G3, STARD7, MYH9, TUG1, MED14, CXorf38, ATP6AP2, MPC1L, WFIKKN2, TOB1, TOB1-AS1, ITGB6, MET, MORC2-AS1, MORC2, BTD, HEY2, LOC643623, LINC00965, TRMT11, CELA3A, AHCY,
HINT3, GRHPR, FAM151A, APOL3, ROBO1, PRDX2, RNASEH2A, HOOK2, BEST2, JUNB, RNF144B, SPAG9, OXTR, CAV3, SSUH2, LINC00312, GBE1, CAV2, CAV1, LMCD1, ACOT11, RAB3GAP1, MAP3K19, LIMK2, RAD18,
CCNT2, CCNT2-AS1, ACMSD, TAMM41, ABCC3, LUC7L3, ANKRD40, SRGAP3, SETD5, THUMPD3, THUMPD3-AS1, APOL4, VPS9D1, VPS9D1-AS1, TMCO4, RNF186, MICOS10-NBL1, NBL1, MICOS10, HTR6, CAPZB, CCDC74A, PPM1H, ZRANB3, LYPD1,
LINC03124, CDRT15P3, QRSL1, CACNA1G, MBD5, OSBP2, IQSEC1, TMEM40, CAND2, RPL32, SNORA7A, PPARG, MKRN2, SYN2, TSEN2, TIMP4, MKRN2OS, MIR548A1, LOC100507600, MCM6, LCT, MIR128-1, UBXN4, GRM7, SPIRE2,
ZNF276, BRCA1, CXCR4, DARS1, LOC100422737, GPR148, AMER3, CFC1, LMCD1-AS1, TMEM163, RAB6D, LINC01120, MIR4784, LOC150776, MIR3679, FANCA, CENPBD1P, DPP10-AS1, INSIG2, DDX18, ERCC3, MAP3K2, CYP27C1, PROC, MIR4783,
IWS1, HS6ST1, ACOXL, CELA3B, MARCO, EN1, FAM168B, PLEKHB2, BCL2L11, LOC401010, ARHGEF4, MC1R, TCF25, KCNK2, TUBB3, FAM138B, SLC15A5, DEF8, CCDC74B, MED15P9, CCDC93, C2orf76, C1QL2, DBI, STEAP3,
CLIP1-AS1, LIMS2, MYO7B, GPR17, SFT2D3, UGGT1, CLIP1, GYPC, CYP4F30P, POLR2D, SAP130, AMMECR1L, WDR33, LOC100499194, ANAPC1, FBLN7, TMEM87B, MERTK, RGPD8, ZC3H6, ZC3H8, LOC440910, POTEE, SOWAHC, SEPTIN10,
ZCCHC8, FAR2P2, UXS1, ECRG4, FAM66B, KIF16B, MIR514A2, MIR514A3, LINC01191, FOXD4L1, WASH2P, DDX11L2, MZT2A, SULT1C3, ST6GAL2, RGPD3, TMEM185B, EPB41L5, TMEM37, SCTR, LINC01101, INHBB, RALB, TFCP2L1, NCK2,
TTC39C, IL36G, IL37, IL1A, IL36B, IL38, IL1B, IL36A, IL36RN, TTL, CHCHD5, POLR1B, SLC20A1, FLJ42351, RNU4ATAC, CLASP1, PTPN18, VMA22, IMP4, R3HDM1, SMPD4, MZT2B, LOC285000, TUBA3E, POU3F3,
MIR5688, TES, SLC5A7, SULT1C4, SULT1C2, SULT1C5P, PLGLA, CHST10, NMS, TMEM177, CFAP221, PTPN4, TALDO1, LONRF2, GLI2, MIR4267, LINC01114, LINC01102, LOC100287010, CKAP2L, ACTR3, MIR4782, SLC35F5, EDAR, RANBP2,
CCDC138, ZNG1B, MIR663B, TSLIG2, MRPS9, PANTR1, RAB6C-AS1, RAB6C, LOC389033, ANKRD30BL, CHMP2B, POU1F1, MIR4795, FAM228A, CADM2-AS2, LAMA3, PDCL3, NNMT, C11orf71, CREG2, RFX8, PIK3C2B, MDM4, PPP1R15B, RABL2A,
TSN, NIFK, NIFK-AS1, MIR4265, SH3RF3-AS1, POTEF, ITSN2, MIR4266, SH3RF3, RABL2B, MIR5696, RNF149, CNOT11, SNORD89, IL1R1, GCC2, PSD4, ZBTB16, RPL31, CNTN4-AS2, IL1R2, FHL2, DEPTOR, IL36R, SLC67A2,
TMEM182, TGFBRAP1, GPR45, VGLL3, TUBA3D, PAX8-AS1, SLC9A2, GTPBP2, NPHP1, MALL, IL33R, ACR, MIR4772, IL18RAP, SLC9A4, SYTL5, CNTN4, RAF1, RPL23AP82, NCKAP5, SNTA1, MTLN, LOC100507334, MIR602, EHMT1,
MAP4K4, MAD2L1BP, IL18R1, SHANK3, HAVCR1P1, ANKRD31, CHL1, TBC1D8, NPAS2, ITCH, RSPH9, LINC00971, POLH, IL1RN, AFF3, RGPD4, HMGCR, TPX2, BCL2L1, ZDHHC18, PIGV, SFN, CERT1, SLC9A1, RPA2,
ARID1A, KCNK16, KCNK17, CABYR, GPN2, GPATCH3, ASCC2, ADAMTS9, ATP11AUN, FAM76A, STX12, SCARNA1, PPP1R8, IFI6, MATN1-AS1, MATN1, PGF, MLH3, EIF2B2, ZC2HC1C, PTAFR, RNU11, GMEB1, OSBPL1A, KCNB2,
NR0B2, RUNX3, MIR1976, RPS6KA1, FCGR3A, KRTAP9-8, KDF1, NUDC, SMPDL3B, THEMIS2, FGR, XKR8, MIR4420, LAPTM5, FOXP1, SNORA61, SNORA16A, SNHG12, SNORD99, SNORA44, ACYP1, RAB42, DNAJC8, HMGN2, TAF12,
YTHDF2, HTR1D, CLIC4, ID3, E2F2, ALPL, MED18, PHACTR4, TRNP1, TENT5B, CNTNAP5, KRTAP9-3, MIR4684, EPHA8, HORMAD2, TRNAU1AP, RPL11, MIR4435-2HG, ELOA, RCC1, SNHG3, ELOA-AS1, AHDC1, PITHD1, LYPLA2,
HMGCL, GALE, FUCA1, ATP5IF1, MDS2, SESN2, MIR378F, CNR2, MIR4253, EPHB2, DHDDS, C1QB, C1QA, C1QC, TEX46, MIR3115, SDC3, IL22RA1, IFNLR1, KDM1A, LUZP1, NIPAL3, RCAN3, RCAN3AS, STPG1,
SNORD103C, SNORD103A, SNORD103B, GRHL3, HNRNPR, LIN28A, C18ORF21, LOC284632, RAP1GAP, WNT4, FAR2P1, WDTC1, PDIK1L, LDLRAP1, TRIM63, SLC30A2, EXTL1, RPL21P28, NEK9, MAN1C1, SELENON, MTFR1L, LOC646471, AUNIP, PAQR7,
FAM110D, ZNF593, TCEA3, ASAP3, CD52, SH3BGRL3, EYA3, CATSPER4, CNKSR1, UBXN11, CRYBG2, CEP85, ZBTB40, FOXRED2, TXN2, ECE1, LOC100506801, CACNA1B, NKAIN1, USP48, SRRM1, MIR187, MIR3917, STMN1, PRKACG,
PAFAH2, FXN, TMEM252, ZNF436, ZNF436-AS1, ZNF683, SNRNP40, PEF1, COL16A1, LDC1P, PABIR1, EIF3D, MGAT5, LOC644961, TMED10, MACO1, CADM2, SRSF10, PNRC2, LCK, ZCCHC17, MYOM3, PUM1, LINC01141, PLA2G2F,
FAM43B, CAMK2N1, MUL1, TSSK3, FAM229A, MARCKSL1, SERINC2, BSDC1, NCMAP, PGM5-AS1, FLJ31662, HP1BP3, SH2D5, KIF17, PINK1, DDOST, HCRTR1, LINC01226, TINAGL1, DEFA3, MAP3K6, CD164L2, SYTL1, FCN3, TMEM222,
SYF2, CACNG2, MIR548AC, IQCC, CCDC28B, MTMR9LP, DCDC2B, FAM167B, EIF3I, TMEM234, TXLNA, TUBBP5, GPR3, MIR4254, FABP3, BANCR, LDLRAD2, HDAC1, ZBTB8B, PDE7B, PLA2G2D, PLA2G5, OTUD3, PLA2G2E, PLA2G2A,
SDHAP1, VWA5B1, UBXN10, PLA2G2C, SSTR3, IL2RB, C1QTNF6, KPNA6, TMPRSS6, PTBP2, SPMIP11, EIF4G3, MTMR3, ADGRB2, BCLAF1, MTFR2, CDA, CSMD2-AS1, IFT27, PVALB, HMGB4, SHISAL1, NBPF3, RAC2, C1orf94,
MIR204, F2, AIG1, ENTREP1, ATP1A4, CFAP95-DT, PTAR1, CFAP95, SEC14L2, RNF215, MTFP1, MAMDC2-AS1, HSPG2, LINC00207, MAMDC2, DEFT1P, DEFT1P2, FNDC5, S100PBP, NUP50-DT, SMC5-DT, TMEM39B, HSPA7, RWDD3, NCF4,
CSF2RB, TLCD4, OR8S1, LALBA, ANP32D, LYLDT1, LINC00229, MAP7, RTL6, LL22NC01-81G9.3, SAMM50, CIMIP4, MPST, TST, KCTD17

Low copy number (86):
PSMB7, CHN1, CCDC124, LOC100129034, CALN1, LRRTM4, DNASE1L3, SYNJ2BP, SYNJ2BP-COX16, MIR4300, NEK6, MYO9B, SNAR-H, TTC7A, TNIP2, MID1, FAM193A, RNF4, ALLC, SLC15A1, SMARCA4, LIMS1, FOXO1, GATAD2A, ANXA2,
OTUB1, ADAMTS16, LOC100506990, LINC00314, STK39, CDKN2B, SLC8A1-AS1, CDKN2B-AS1, TCAF1, LOC154761, PSG2, PSG1, PSG7, PSG11, PSG6, PSG10P, LRP1B, ORC5, LOC100289650, CYP4F12, TPH2, ARB2A, CTAGE15, TK2, LHFPL6,
LIPH, PSG5, CADPS2, EPHA1-AS1, TCAF2, FRMD4A, ICE2, LOC729732, RTL4, TCIRG1, FAM238C, CHKA, MGAM, SPRYD3, KCNIP1, VAV2, IL1RAPL1, LUZP2, PDE4D, KIAA0825, MACROD2, DPF1, NBPF11, FAM74A4, EPSTI1,
COL4A2, TRIM64B, ORC4, ADAM12, PKIB, DUBR, MIR548D1, MIR548AA1, RRM2B, MIR5680, UBR5
